Organism: Homo sapiens
Source: DisGeNET, all sources
Class: Sign or Symptom

Score 0.3 or more (7):
- TNF (tumor necrosis factor)
- OPRM1 (opioid receptor mu 1)
- ABCB1 (ATP binding cassette subfamily B member 1)
- IFNA2 (interferon alpha 2)
- IFNG (interferon gamma)
- POMC (proopiomelanocortin)
- TNFRSF10A (TNF receptor superfamily member 10a)

Score 0.1 to 0.3 (57):
- ALDOB (aldolase, fructose-bisphosphate B)
- APC (APC regulator of Wnt signaling pathway)
- SERPING1 (serpin family G member 1)
- CACNA1D (calcium voltage-gated channel subunit alpha1 D)
- CYP11B1 (cytochrome P450 family 11 subfamily B member 1)
- CYP11B2 (cytochrome P450 family 11 subfamily B member 2)
- DLST (dihydrolipoamide S-succinyltransferase)
- TYMP (thymidine phosphorylase)
- EDNRA (endothelin receptor type A)
- ESR1 (estrogen receptor 1)
- ETFA (electron transfer flavoprotein subunit alpha)
- ETFB (electron transfer flavoprotein subunit beta)
- ETFDH (electron transfer flavoprotein dehydrogenase)
- FH (fumarate hydratase)
- FSHR (follicle stimulating hormone receptor)
- GLA (galactosidase alpha)
- GPT (glutamic--pyruvic transaminase)
- CFH (complement factor H)
- HMBS (hydroxymethylbilane synthase)
- CFI (complement factor I)
- INHBA (inhibin subunit beta A)
- KCNA1 (potassium voltage-gated channel subfamily A member 1)
- KCNJ5 (potassium inwardly rectifying channel subfamily J member 5)
- LPL (lipoprotein lipase)
- MAX (MYC associated transcriptional regulator X)
- CD46 (CD46 molecule)
- MDH2 (malate dehydrogenase 2)
- PRKN (parkin RBR E3 ubiquitin protein ligase)
- PODXL (podocalyxin like)
- POLG (DNA polymerase gamma, catalytic subunit)
- RET (ret proto-oncogene)
- SAA1 (serum amyloid A1)
- SDHA (succinate dehydrogenase complex flavoprotein subunit A)
- SDHB (succinate dehydrogenase complex iron sulfur subunit B)
- SDHC (succinate dehydrogenase complex subunit C)
- SDHD (succinate dehydrogenase complex subunit D)
- SLC1A3 (solute carrier family 1 member 3)
- SNCA (synuclein alpha)
- TP53 (tumor protein p53)
- UCHL1 (ubiquitin C-terminal hydrolase L1)
- VHL (von Hippel-Lindau tumor suppressor)
- SLC25A11 (solute carrier family 25 member 11)
- SLC7A7 (solute carrier family 7 member 7)
- DNAJC6 (DnaJ heat shock protein family (Hsp40) member C6)
- PARK7 (Parkinsonism associated deglycase)
- KIF1B (kinesin family member 1B)
- HTRA2 (HtrA serine peptidase 2)
- RRM2B (ribonucleotide reductase regulatory TP53 inducible subunit M2B)
- VPS13C (vacuolar protein sorting 13 homolog C)
- SDHAF2 (succinate dehydrogenase complex assembly factor 2)
- TMEM127 (transmembrane protein 127)
- PINK1 (PTEN induced kinase 1)
- MGME1 (mitochondrial genome maintenance exonuclease 1)
- LRRK2 (leucine rich repeat kinase 2)
- NAGS (N-acetylglutamate synthase)
- LAMA1 (laminin subunit alpha 1)
- HELLPAR (HELLP associated long non-coding RNA)

Score below 0.1, mostly text-mined (97):
- TAC1 (tachykinin precursor 1)
- CYP2D6 (cytochrome P450 family 2 subfamily D member 6 (gene/pseudogene))
- GCG (glucagon)
- GLP1R (glucagon like peptide 1 receptor)
- EHMT1 (euchromatic histone lysine methyltransferase 1)
- CRP (C-reactive protein)
- PDE4A (phosphodiesterase 4A)
- PTH (parathyroid hormone)
- SRY (sex determining region Y)
- HTR3B (5-hydroxytryptamine receptor 3B)
- OR2AG1 (olfactory receptor family 2 subfamily AG member 1)
- ADH1B (alcohol dehydrogenase 1B (class I), beta polypeptide)
- AVP (arginine vasopressin)
- CNR1 (cannabinoid receptor 1)
- CYP3A4 (cytochrome P450 family 3 subfamily A member 4)
- DRD2 (dopamine receptor D2)
- HTR2A (5-hydroxytryptamine receptor 2A)
- HTR3A (5-hydroxytryptamine receptor 3A)
- PPARA (peroxisome proliferator activated receptor alpha)
- UGT2B7 (UDP glucuronosyltransferase family 2 member B7)
- RCBTB1 (RCC1 and BTB domain containing protein 1)
- GOLGA6A (golgin A6 family member A)
- ZGLP1 (zinc finger GATA like protein 1)
- ADH1C (alcohol dehydrogenase 1C (class I), gamma polypeptide)
- ALDH2 (aldehyde dehydrogenase 2 family member)
- ALK (ALK receptor tyrosine kinase)
- AIRE (autoimmune regulator)
- BCR (BCR activator of RhoGEF and GTPase)
- CCK (cholecystokinin)
- CCT6A (chaperonin containing TCP1 subunit 6A)
- CD14 (CD14 molecule)
- CDKN2A (cyclin dependent kinase inhibitor 2A)
- CHRNB2 (cholinergic receptor nicotinic beta 2 subunit)
- ABCC2 (ATP binding cassette subfamily C member 2)
- CPB1 (carboxypeptidase B1)
- CYP2J2 (cytochrome P450 family 2 subfamily J member 2)
- ERCC2 (ERCC excision repair 2, TFIIH core complex helicase subunit)
- F2 (coagulation factor II, thrombin)
- FAAH (fatty acid amide hydrolase)
- FAP (fibroblast activation protein alpha)
- FOLH1 (folate hydrolase 1)
- MTOR (mechanistic target of rapamycin kinase)
- GFER (growth factor, augmenter of liver regeneration)
- GHSR (growth hormone secretagogue receptor)
- GJA1 (gap junction protein alpha 1)
- GSTM1 (glutathione S-transferase mu 1)
- GSTP1 (glutathione S-transferase pi 1)
- HRAS (HRas proto-oncogene, GTPase)
- IFNA1 (interferon alpha 1)
- IFNA13 (interferon alpha 13)
- IL2 (interleukin 2)
- INSRR (insulin receptor related receptor)
- KNG1 (kininogen 1)
- MAOA (monoamine oxidase A)
- MIF (macrophage migration inhibitory factor)
- MTHFR (methylenetetrahydrofolate reductase)
- NUCB2 (nucleobindin 2)
- PAEP (progestagen associated endometrial protein)
- PAM (peptidylglycine alpha-amidating monooxygenase)
- PYY (peptide YY)
- PTGDS (prostaglandin D2 synthase)
- BRD2 (bromodomain containing 2)
- SGSH (N-sulfoglucosamine sulfohydrolase)
- SLC6A4 (solute carrier family 6 member 4)
- SLC22A4 (solute carrier family 22 member 4)
- STAT3 (signal transducer and activator of transcription 3)
- TCF21 (transcription factor 21)
- VDR (vitamin D receptor)
- XPC (XPC complex subunit, DNA damage recognition and repair factor)
- BSND (barttin CLCNK type accessory subunit beta)
- IKBKG (inhibitor of nuclear factor kappa B kinase regulatory subunit gamma)
- DLEU2 (deleted in lymphocytic leukemia 2)
- SPAG9 (sperm associated antigen 9)
- ABCG2 (ATP binding cassette subfamily G member 2 (JR blood group))
- ABCB6 (ATP binding cassette subfamily B member 6 (LAN blood group))
- ARL2BP (ARF like GTPase 2 binding protein)
- LRIT1 (leucine rich repeat, Ig-like and transmembrane domains 1)
- SLC17A5 (solute carrier family 17 member 5)
- HPGDS (hematopoietic prostaglandin D synthase)
- ACAD9 (acyl-CoA dehydrogenase family member 9)
- NT5C (5', 3'-nucleotidase, cytosolic)
- UGT1A1 (UDP glucuronosyltransferase family 1 member A1)
- USE1 (unconventional SNARE in the ER 1)
- CCL28 (C-C motif chemokine ligand 28)
- CHPT1 (choline phosphotransferase 1)
- CIAO3 (cytosolic iron-sulfur assembly component 3)
- UBE2Z (ubiquitin conjugating enzyme E2 Z)
- CORO7 (coronin 7)
- SHCBP1 (SHC binding and spindle associated 1)
- DHDDS (dehydrodolichyl diphosphate synthase subunit)
- PANK2 (pantothenate kinase 2)
- SPX (spexin hormone)
- DDX53 (DEAD-box helicase 53)
- HTR3C (5-hydroxytryptamine receptor 3C)
- BPIFA4P (BPI fold containing family A member 4, pseudogene)
- MIR15B (microRNA 15b)
- H3P10 (H3 histone pseudogene 10)

Disease: Nausea
UMLS: C0027497
